Transcription factor: SNAI2 (snail family transcriptional repressor 2)
Species: Homo sapiens
Database: DoRothEA
Confidence scale: A (highest, curated) to E (lowest, predicted from motifs or co-expression)

Confidence C, negative mode of regulation (64):
SPIDR, MBP, SH3PXD2B, MED15, MKNK2, ARHGEF16, BRI3, FARP1, HPCAL1, LRP1, LRRFIP1, ARHGEF3, SERINC2, CDH1, PRKAG2, DLGAP4, VGLL4, ADAP1, ADGRB2, ADAM8, NEDD4L, FKBP5, EGFR, NUDT14, SLC25A10,
C1QTNF1, NTMT1, DAB2IP, NSD2, CCDC187, DOCK9, ANK1, TTYH3, CRISPLD2, NOTCH1, CROCC, CCDC57, KIFC3, EPS8L2, SKI, JAG2, MPRIP, ACOT7, NADSYN1, CLSTN1, RBCK1, FHIP1A, TACC2, LONP1, AGPAT3,
WSCD1, PIEZO1, PARVB, FGD2, SULT2B1, VDR, SUN1, LAMA3, SEMA4B, MAFK, KDM4B, CCDC88C, VASP, FAM110C

Confidence C, positive mode of regulation (2):
CXCR4, JAG1
